Noonan syndrome with multiple lentigines 3
Xenopus laevis, Alliance of Genome Resources disease annotations

A Noonan syndrome with multiple lentigines that has material basis in heterozygous mutation in the BRAF gene on chromosome 7q34.

Identifier: DOID:0080550
Synonyms: LEOPARD syndrome 3; LPRD3
Parent terms: is a Noonan syndrome with multiple lentigines
Evidence codes: IEA electronic annotation

Associated genes (2):
- braf.L (B-Raf proto-oncogene, serine/threonine kinase L homeolog): implicated via orthology, IEA based on BRAF (Hsa)
- braf.S (B-Raf proto-oncogene, serine/threonine kinase S homeolog): implicated via orthology, IEA based on BRAF (Hsa)
